Organism: Homo sapiens
Source: Gene Ontology annotations
Aspect: biological process
Evidence codes: IDA direct assay; IEA electronic annotation; ISS sequence or structural similarity

Genes annotated directly (8):
- TNF (tumor necrosis factor): involved in, IEA
- GSDMD (gasdermin D): involved in, IDA PMID:33883744
- DHX9 (DExH-box helicase 9): involved in, ISS
- GBP5 (guanylate binding protein 5): involved in, ISS; IEA
- CASP1 (caspase 1): involved in, IDA (part of positive regulation of inflammatory response) PMID:15326478
- NLRP9 (NLR family pyrin domain containing 9): involved in, ISS
- TLR9 (toll like receptor 9): involved in, ISS; IEA
- TLR2 (toll like receptor 2): involved in, ISS

Complexes and other annotated entities (1):
- Amyloid-beta protein 42 oligomeric complex: involved in, IDA (occurs in microglial cell; part of microglial cell activation) PMID:28912710

GO term: positive regulation of interleukin-18 production
Any process that activates or increases the frequency, rate, or extent of interleukin-18 production.
Identifier: GO:0032741
Synonyms: positive regulation of IL-18 production; up regulation of interleukin-18 production; up-regulation of interleukin-18 production; upregulation of interleukin-18 production
Parent terms: is a positive regulation of cytokine production; is a regulation of interleukin-18 production
Regulates: positively regulates interleukin-18 production
